# paralyzed WBPhenotype:0000644

Organism: Caenorhabditis elegans
Source: WormEnrichr library Phenotypes WormBase 2018
Set type: genes associated with a phenotype

Genes (165):
acn-1, acs-1, act-1, act-2, act-3, ahsa-1, aip-1, alg-1, apa-2, asd-2, bec-1, bli-3, bus-8, bus-8A, C15A11.2, C39F7.1, C47E8.11, C47E8.4, ccdc-55, cdh-1, ceh-24, cfim-1, cha-1, cogc-1, cogc-4,
col-35, crb-1, csnk-1, cua-1, cuti-1, czw-1, D1069.3, daf-41, dpy-10, dpy-2, duox-2, egl-18, egl-30, end-1, etr-1, F07E5.10, F07E5.9, F09E5.11, F33H2.2, F35H10.5, F52E1.12, F53F1.2, F53G12.18, F56B3.2, glf-1,
gmd-2, gnrr-6, goa-1, hmgs-1, hpo-26, hsp-90, ifa-3, ifb-1, K10G9.2, let-4, let-805, lev-11, lpr-3, lrp-1, mab-31, mau-1, mau-6, mca-3, mlt-8, mlt-9, moc-5, mua-3, mua-6, mum-1, mum-2,
mum-3, mup-2, mup-4, nekl-3, npr-3, nstp-3, odr-10, osm-11, osr-1, pat-10, pat-2, pat-3, pat-4, pat-6, pcca-1, pcdr-1, pes-8, pros-1, ptc-3, ptr-4, rab-1, rab-7, rnf-121, rpn-11, rpt-4,
sec-20, set-1, smn-1, spcs-3, srg-69, sti-1, sur-2, syd-9, T04G9.4, T14B4.19, T19B10.2, tag-297, tln-1, toe-1, tra-3, trap-4, twk-18, unc-105, unc-112, unc-114, unc-120, unc-126, unc-13, unc-14, unc-15,
unc-18, unc-22, unc-26, unc-27, unc-31, unc-33, unc-36, unc-40, unc-44, unc-45, unc-51, unc-52, unc-54, unc-58, unc-59, unc-60, unc-73, unc-76, unc-86, unc-87, unc-90, unc-93, unc-95, vab-10, vha-12,
vha-13, vha-15, vha-5, vps-20, vps-32.1, vps-4, W03C9.5, wbp-4, Y113G7A.2, Y11D7A.16, Y1A5A.1, Y47G6A.15, Y51H7C.9, Y79H2A.3, ZK1127.5
